Disease: conjugate gaze palsy
Species: Rattus norvegicus
Database: Rat Genome Database disease ontology annotations
Identifier: DOID:12445
Synonyms: palsy of conjugate gaze
Parent terms: is a strabismus
Evidence codes: ISO sequence orthology

Genes annotated directly (1):
- Robo3 (roundabout guidance receptor 3): ISO from ClinVar PMID:15105459
